Organism: Homo sapiens
Source: DisGeNET, curated associations
Class: Disease or Syndrome

Associated genes (8):
- MPZ (myelin protein zero): score 0.70; CTD; 0 papers
- PMP22 (peripheral myelin protein 22): score 0.50; CTD; 3 papers
- HOXD10 (homeobox D10): score 0.30; CTD; 1 papers
- FIG4 (FIG4 phosphoinositide 5-phosphatase): score 0.30; CTD; 1 papers
- MORC2 (MORC family CW-type zinc finger 2): score 0.30; CTD; 1 papers
- TRPV4 (transient receptor potential cation channel subfamily V member 4): score 0.30; CTD; 1 papers
- LRSAM1 (leucine rich repeat and sterile alpha motif containing 1): score 0.30; CTD; 1 papers
- SLC25A46 (solute carrier family 25 member 46): score 0.30; CTD; 1 papers

Disease: Hereditary Motor and Sensory Neuropathy Type I
UMLS: C0751036
